Organism: Dictyostelium discoideum
Source: Gene Ontology annotations
Aspect: biological process
Evidence codes: IMP mutant phenotype

Genes annotated directly (2):
- DDB_G0279183 (P-type ATPase): involved in, IMP PMID:21040356
- dymA (dynamin like protein): acts upstream of or within, IMP PMID:22008230

GO term: protein processing in phagocytic vesicle
Protein processing that takes place in the phagosome. Most protein processing in the phagosome represents protein degradation.
Identifier: GO:1900756
Synonyms: protein maturation by peptide bond cleavage in phagocytic vesicle; protein maturation by peptide bond cleavage in phagosome; protein maturation by peptide bond hydrolysis in phagocytic vesicle; protein maturation by peptide bond hydrolysis in phagosome; protein processing in phagosome
Parent terms: is a protein processing
